# sirtuins

Organism: Homo sapiens
Source: Harmonizome dataset GeneRIF Biological Term Annotations
Set type: biological term
Association: gene-biological term associations from literature-supported statements describing functions of genes
Measurement: association by literature curation

Genes (7):
IGF1, KL, MTOR, SIRT1, SIRT3, SIRT5, SIRT6
